Organism: Arabidopsis thaliana
Source: Gene Ontology annotations
Aspect: cellular component
Evidence codes: IBA biological aspect of ancestor; IEA electronic annotation

Genes annotated directly (4):
- MAG2 (RINT-1 / TIP-1 family): part of, IEA; IBA
- AT1G08400 (RINT-1 / TIP-1 family): part of, IEA; IBA
- AT5G24350 (neuroblastoma-amplified sequence protein): part of, IBA
- ATZW10 (centromere/kinetochore protein, putative (ZW10)): part of, IBA

GO term: Dsl1/NZR complex
A multisubunit tethering complex, i.e. a protein complex involved in mediating the initial interaction between vesicles and the membranes with which they fuse, that is involved in trafficking from the Golgi apparatus to the ER. In Saccharomyces cerevisiae the Dsl1p complex contains Dsl1p, Tip20p, and Sec39p.
Identifier: GO:0070939
Synonyms: Dsl1p complex; NZR complex
Parent terms: is a vesicle tethering complex; is a endoplasmic reticulum protein-containing complex
